Organism: Rattus norvegicus
Source: miEAA, GO Annotations indirect mature

microRNAs (2):
- rno-miR-107-3p
- rno-miR-192-5p

microRNA set: fatty acid beta-oxidation (GO:0006635)
